mitochondrial electron transport, succinate to ubiquinone
Candida albicans SC5314, Gene Ontology annotations

The transfer of electrons from succinate to ubiquinone that occurs during oxidative phosphorylation, mediated by the multisubunit enzyme known as complex II.

Identifier: GO:0006121
Synonyms: mitochondrial electron transport, succinate to coenzyme Q; oxidative phosphorylation, succinate to ubiquinone
Parent terms: is a aerobic electron transport chain; part of mitochondrial ATP synthesis coupled electron transport
Aspect: biological process
Evidence codes: IBA biological aspect of ancestor

Genes annotated directly: involved in, IBA (6):
CAALFM_C103940WA, CAALFM_C108690WA, CAALFM_C201690WA, SDH1, SDH12, SDH4
